# down HS 90min LPS vs ctrl RAW264.7 macrophage (Mouse) [20222745]

Organism: Mus musculus
Source: Enrichr library SILAC Phosphoproteomics
Set type: proteins whose phosphorylation changes after a perturbation
Resource: http://amp.pharm.mssm.edu/lib/keacommandline.jsp

Genes (70):
- Aak1 (AP2 associated kinase 1)
- Abl2 (ABL proto-oncogene 2, non-receptor tyrosine kinase)
- Acly (ATP citrate lyase)
- Aff1 (AF4/FMR2 family, member 1)
- Aff4 (AF4/FMR2 family, member 4)
- Als2 (alsin Rho guanine nucleotide exchange factor)
- Ap2m1 (adaptor-related protein complex 2, mu 1 subunit)
- Arfgef2 (ARF guanine nucleotide exchange factor 2)
- Atxn2l (ataxin 2-like)
- Azi2 (5-azacytidine induced gene 2)
- Camk2d (calcium/calmodulin-dependent protein kinase II, delta)
- Ccnt2 (cyclin T2)
- Cdc42bpb (CDC42 binding protein kinase beta)
- Cdk12 (cyclin dependent kinase 12)
- Cdk13 (cyclin dependent kinase 13)
- Cdk16 (cyclin dependent kinase 16)
- Cdk5 (cyclin dependent kinase 5)
- Clk1 (CDC-like kinase 1)
- Clk2 (CDC-like kinase 2)
- Csf1r (colony stimulating factor 1 receptor)
- Ell2 (elongation factor for RNA polymerase II 2)
- Fes (Fes proto-oncogene, tyrosine kinase)
- Gbf1 (golgi-specific brefeldin A-resistance factor 1)
- Gemin7 (gem nuclear organelle associated protein 7)
- Gfpt1 (glutamine fructose-6-phosphate transaminase 1)
- Gys1 (glycogen synthase 1, muscle)
- Ikbkb (inhibitor of kappaB kinase beta)
- Incenp (inner centromere protein)
- KIAA0528
- Lpxn (leupaxin)
- Map2k5 (mitogen-activated protein kinase kinase 5)
- Map3k1 (mitogen-activated protein kinase kinase kinase 1)
- Map3k11 (mitogen-activated protein kinase kinase kinase 11)
- Map3k20 (mitogen-activated protein kinase kinase kinase 20)
- Map4k1 (mitogen-activated protein kinase kinase kinase kinase 1)
- Mavs (mitochondrial antiviral signaling protein)
- Med13l (mediator complex subunit 13-like)
- Melk (maternal embryonic leucine zipper kinase)
- Mllt1 (myeloid/lymphoid or mixed-lineage leukemia; translocated to, 1)
- Mob1b (MOB kinase activator 1B)
- Mon2 (MON2 homolog, regulator of endosome to Golgi trafficking)
- Mov10 (Mov10 RISC complex RNA helicase)
- Nek2 (NIMA (never in mitosis gene a)-related expressed kinase 2)
- Nuak2 (NUAK family, SNF1-like kinase, 2)
- Nudt5 (nudix hydrolase 5)
- Nup98 (nucleoporin 98)
- Pag1 (phosphoprotein associated with glycosphingolipid microdomains 1)
- Pdxdc1 (pyridoxal-dependent decarboxylase domain containing 1)
- Peg12 (paternally expressed 12)
- Prkacb (protein kinase, cAMP dependent, catalytic, beta)
- Prkce (protein kinase C, epsilon)
- Prkch (protein kinase C, eta)
- Prkd2 (protein kinase D2)
- Prkd3 (protein kinase D3)
- Ptk2b (PTK2 protein tyrosine kinase 2 beta)
- Ptpn12 (protein tyrosine phosphatase, non-receptor type 12)
- Ralgapa1 (Ral GTPase activating protein, alpha subunit 1)
- Rbm25 (RNA binding motif protein 25)
- Rps27 (ribosomal protein S27)
- SFRS10
- Slc16a1 (solute carrier family 16 (monocarboxylic acid transporters), member 1)
- Slc35h1 (solute carrier family 35 member H1)
- Tank (TRAF family member-associated Nf-kappa B activator)
- Tlk1 (tousled-like kinase 1)
- Tlk2 (tousled-like kinase 2 (Arabidopsis))
- Tmem115 (transmembrane protein 115)
- Tmem94 (transmembrane protein 94)
- Tnk2 (tyrosine kinase, non-receptor, 2)
- Ttk (Ttk protein kinase)
- Ubap2l (ubiquitin-associated protein 2-like)

Study: PMID:20222745
